Organism: Homo sapiens
Source: ChEA3 tissue library, liver
Content: genes co-expressed with the factor in samples of this tissue

Co-expressed genes (300):
UNC119B, ALX3, MYADML2, FBXL19, FBXW8, BMS1, PDPR, YAP1, GAPDHS, CSPG4P10, RAB40A, PARG, CSNK1G1, NEURL4, PDPK1, ZKSCAN2, RHOBTB2, DHX57, BEND3P3, AC093724.2, HOXA1, STRIP1, ZNF550, HSD3BP5, ZNF322,
ZFP90, RP11-266K4.1, ZBTB45P1, MLEC, HAPSTR1, ZNF512, SELENON, AC018804.6, ZNRF2P2, RP11-55J15.2, BAHD1, RCN1, SMURF2P1, CSNK2A1, RP11-27I1.4, ZNF137P, AC092835.2, LINC03124, BEND3P1, BRD3OS, RP11-723O4.3, ITPRIPL2, FAM53C, SVIL2P, RPSAP41,
GOLGA2P10, GS1-259H13.13, RP11-307N16.6, VPS11, CSNK1A1, CSPG4P11, CTD-2666L21.1, PCBP2, CCL27, RP11-611O2.3, KDM4A, CERS6, AC010642.2, PPP1R9B, C1QTNF9B, CHFR, AC240274.1, DUXAP8, AC027682.1, RP11-23J9.6, PDXDC1, DEFB109D, CHRNB2, RP11-303G3.6, RP11-141C7.5,
CCDC150P1, RAET1G, LA16C-306E5.2, MYLK4, PDPK2P, AC213203.1, OR2A1, MAZ, OR2C3, EIF2AK3, PRIM2, RP11-496H1.1, ZNF883, FBP2, ZNF518A, RPL23AP34, ENPP7P4, ADO, RP11-274B21.13, AC023908.1, DDN, PARGP1, H3-7, ATE1OSP, ZNF705A,
ZNF705EP, RIOX1, PCBP2P1, AGAP14P, DFFBP1, PAX9, RP11-727A23.1, ST3GAL1P1, RP11-123K3.4, AC009120.3, RPL13AP7, MIPEPP3, CICP16, KPNA6, API5P2, RP11-453E17.3, CTC-281F24.5, RP4-614O4.11, FGF10, AC243587.1, HMGN2P5, TBC1D26, LRRC37BP1, PTCHD3P1, IDI2,
H3P4, CDRT15P1, RP11-23J9.7, RP11-392E22.5, PFN1P6, FAM91A3P, MBLAC1, FKBP4, SFTA3, TMED7-TICAM2, SPDYE12, RP11-508N22.9, HMGB3P20, RPS21P4, RP11-407P15.1, MRPS31P4, ULK4P2, XX-FW81066F1.2, CTD-2313N18.7, ENPP7P7, SCAMP1, SKOR1, RP11-250H24.2, AC010547.9, GALNT2,
SMG1P6, RP11-795F19.5, RP11-330M2.4, RP11-77K12.5, C3orf80, SCGB1A1, CTC-250P20.2, RP11-458D21.5, RPL13AP25, GPR79P, UBE2L2, PMM2, FAM86B3P, TSSK1B, AF011889.5, CTD-2547E10.6, AC007389.1, FAM25A, AC007228.8, NBPF5P, GPN1, AC005779.2, RP11-551L14.8, BMS1P4, FOXD3,
RP11-322E11.6, SLC30A5, RP11-885B4.2, RP11-346J10.2, LIAT1, SPTLC1P1, LMAN1L, RP11-119D9.4, HCG22, ENPP7P1, CH17-478G19.2, PFN1P3, HSFY2, EIF4ENIF1, RP11-343C2.9, CCDC179, SPNS1, RP11-1221G12.2, CSNK2A3, BP-2171C21.2, RP11-84A14.6, SUGT1P1, SPINK7, BMS1P21, RP13-210D15.4,
RP11-1281K21.2, TRIM26BP, RP11-403I13.9, RP11-343C2.7, GCSHP3, FAM91A1, GLUD1P3, RP11-157L3.6, RP11-100G15.12, WASHC2FP, RP11-342A23.1, TAOK1, YTHDF3, CTD-2285G11.1, C5orf67, RP11-403I13.4, CLCA4, RP11-69H7.2, RP11-15B24.3, PPP1R2P2, RBBP4P2, BMS1P7, RP11-212P7.1, RP11-369J21.13, ZNF845,
ST13P5, HOXA4, PSPC1P1, ARIH2, ZNF174, PGBD4P3, PDZK1P1, RGP1, RP5-937E21.8, BMS1P22, RP11-10K17.3, ZBTB45P2, NUS1P2, MUC22, TMEM231, FAM25BP, MATN1, GLUD1P6, AC018735.1, TSSK2, HNRNPA1P7, ZNF839, CLDN34, TEX12, AC004840.8,
RP11-402G3.3, ADAM21, OR6E1P, ESRRAP2, RP11-403P17.5, ATG101, PPP1R2, RP3-465N24.5, RP11-274B21.12, OR6M3P, ZFAT, HNRNPCP2, OR5BK1P, MED28P7, NUP210P3, RP11-741G21.1, EMC1, FAM238A, HMGN2P28, OR5BT1P, EXO5, RP11-382B18.5, IMPA1P1, RP5-1173I20.1, CATSPERZ,
ENDOU, RP11-25H11.1, RP11-588H23.5, DEFB109B, FAM238B, RP11-697N18.3, SLC6A21P, RCN1P2, CLCP1, PYY2, RAB40AL, RP11-248C1.3, INHCAP, NBPF1, PSMB3P2, HNRNPA1P62, AC130709.1, OOSP1, AL365273.1, DEFB109A, RP11-236F9.2, RP4-777O23.3, EEF1DP2, RP11-467J12.4, HMGN2P38

Transcription factor: ZNF629 (zinc finger protein 629)
